PD229903
Homo sapiens, Probes & Drugs

Targets (8):
- ALDH1A1 (aldehyde dehydrogenase 1 family member A1): biochemical pActivity 4.85
- AMPC: biochemical pActivity 6.2
- CAWG_05553: cellular pActivity 6.02
- FTL (ferritin light chain): biochemical pActivity 4.65
- HTT (huntingtin): biochemical pActivity 4.9
- LMNA (lamin A/C): biochemical pActivity 5.4
- MAPT (microtubule associated protein tau): biochemical pActivity 4.75
- RORC (RAR related orphan receptor C): biochemical pActivity 4.7
